Transcription factor: FOXJ2 (forkhead box J2)
Species: Homo sapiens
Database: ChEA3 tissue library, heart
Content: genes co-expressed with the factor in samples of this tissue

Co-expressed genes (300):
FOXJ3, RPRD2, AP3S2, ZNF592, RPRD1B, TAF4, ZCCHC14, DCAF5, VPS39, YY1AP1, SNAP29, SUPT7L, RAB5B, TSPYL4, MEF2D, ARHGAP17, UBIAD1, HIF1AN, USP4, MADD, DCAF8, STAU1, TMEM127, ZHX2, ATP11A,
FBXO42, BTRC, NACA, UBQLN2, FHIP1B, UBE2G2, CS, DNAJC11, SNX1, GPATCH8, OSBP, NKIRAS2, VEZF1, CEP104, PIK3C2B, FAM193A, RAB7A, IKZF4, PHF2, UBE2G1, TRAPPC9, SRRM2, SERTAD2, SLC25A44, LARP1,
PEX19, RBSN, PKP2, ZDHHC3, GIT2, PHF12, YWHAG, AL365181.1, ATXN2, HSPA9, UBE3B, GLYR1, PIP4K2B, DENND4B, MAPKAP1, STARD7, RANBP10, GID4, BCL7A, NCOA6, RBM33, SRRD, GATAD2B, SLAIN2, USP7,
MIDEAS, SLC7A6OS, BICRAL, WBP11, ZXDC, MAP2K5, GOLGA1, GBF1, PPP5C, PHAF1, EPS15L1, BLCAP, ALPK3, PI4KA, NOP9, EIF2B5, WDR20, RNF38, NFYC, ALDH3A2, N4BP1, COX15, SATB1, VDAC1, POM121,
DUSP22, ARHGEF9, CPSF7, PRPF8, GNAS, PHF10, ASB8, DAG1, PDSS2, OXA1L, UBAP1, TMEM198B, IQSEC1, XPO7, TOB2, SCMH1, IBA57, FAM120B, VLDLR, RIC8B, RCOR3, AMIGO1, CWC25, TSPYL1, CTNNA1,
FASTKD5, CNOT4, PABIR1, ZER1, TMEM201, ADIPOR2, CSRNP2, LRRFIP1, SOCS7, MSI2, ARF1, UNK, UBE2H, PGM1, FNTB, CUL4A, LYSMD1, CLPX, URGCP, CRIPAK, FBXW11, SEC61A2, ARHGAP44, CCDC97, PSME3IP1,
KANSL2, MZF1, UBE4B, SLC20A2, PHACTR4, ANKS1A, HADHA, UBR7, TJAP1, COLGALT2, CDKN1B, ERC1, PACSIN2, KMT2D, DRC3, RNF216, DHX35, SYNJ1, NSUN4, RBM28, VDAC2, MMGT1, KIFBP, IQCE, CTDSP2,
BORCS8, MTNAP1, WDR37, MKRN2, CNBP, ATP5F1B, GPKOW, HIPK1, EZH1, GYS1, FAXDC2, TMEM185B, PCYT1A, BCL2L13, POM121C, SEC24B, TARS2, DIDO1, PTPN21, FOXO4, ADD1, MFF, DUSP8P5, SLC2A11, NATD1,
ATG14, ANAPC7, EPN2, NRDC, TMEM164, AIMP2, MAP4, ENTPD5, RREB1, TRAK1, RNF34, ZNF862, TFG, CYREN, MTOR, RTL6, MBD1, ANKH, COX10, MPV17, PPID, WNK1, EXOC3, PLPBP, PITHD1,
BRPF3, WDR59, GSK3A, ETV3, MT-CO1, DAB2IP, DELE1, ZNF362, THRA, ZNF318, PPIL2, FAM120AOS, FBXO21, AKT2, ILRUN, C1orf21, BBS1, EIF4EBP2, SPATA2, ARHGEF7, IGHMBP2, NUDT16, PIGU, AVIL, UBAP1L,
USP2, PRKACA, WASL, ZNF532, BABAM2, TMX2, NFE2L1, OGA, C2orf68, PEX12, ERMP1, FCHSD2, SAMM50, PPIP5K1, ZFP91, FKBP15, OSGEP, DNAAF9, CAP2, MDH2, ACSS2, ARAF, BAG6, MRPL37, TBC1D25,
RAB2B, PRDM2, KPNA4, DCAF1, SMYD1, PRPF40B, FXN, ARHGAP35, SRP68, LSM12, NR2C1, CLPTM1, CYTH1, ALKBH1, MXI1, CRKL, STK35, TNRC6A, ABITRAM, TMEM94, GORASP1, FAN1, OSBPL2, ZFR, SCO1
